Organism: Caenorhabditis elegans
Source: Gene Ontology annotations
Aspect: cellular component
Evidence codes: IBA biological aspect of ancestor; IEA electronic annotation

Genes annotated directly (2):
- dro-1 (Protein Dr1): part of, IEA; IBA
- drap-1 (Transcription factor CBF/NF-Y/archaeal histone domain-containing protein): part of, IBA

GO term: negative cofactor 2 complex
A heterodimeric protein complex that can stably associate with TATA-binding protein on promoters, thereby preventing the assembly of transcription factors TFIIA and TFIIB and leading to repression of RNA polymerase II transcription. The two subunits, NC2alpha (Drap1) and NC2beta (Dr1), dimerize through histone fold domains of the H2A/H2B type present in the amino termini.
Identifier: GO:0017054
Parent terms: is a RNA polymerase II transcription repressor complex
